Organism: Homo sapiens
Source: Probes & Drugs

Targets (5):
- HDAC6 (histone deacetylase 6): biochemical pActivity 9.22
- HDAC8 (histone deacetylase 8): biochemical pActivity 6.05
- HDAC2 (histone deacetylase 2): biochemical pActivity 8.68
- HDAC1 (histone deacetylase 1): biochemical pActivity 8.85
- HDAC3 (histone deacetylase 3): biochemical pActivity 8.47

Compound: Crebinostat
